Therapeutic Target Database, patented-recorded target

Drugs by highest clinical status
Patented: US9694002, 495 (inhibitor); US9694002, 59 (inhibitor); US9694002, 129 (inhibitor)
Investigative: batrachotoxin (activator); veratridine (activator)

Function: Assuming opened or closed conformations in response to the voltage difference across the membrane, the protein forms a sodium-selective channel through which Na(+) ions may pass in accordance with their electrochemical gradient. Plays a key role in brain, probably by regulating the moment when neurotransmitters are released in neurons. Involved in sensory perception of mechanical pain: activation in somatosensory neurons induces pain without neurogenic inflammation and produces hypersensitivity to mechanical, but not thermal stimuli. Mediates the voltage-dependent sodium ion permeability of excitable membranes.
Class: mRNA target
Synonyms: Voltage-gated sodium channel subunit alpha Nav1.1 (mRNA); Sodium channel protein type I subunit alpha (mRNA); Sodium channel protein type 1 subunit alpha (mRNA); Sodium channel protein brain I subunit alpha (mRNA); SCN1 (mRNA)
Gene: SCN1A
Target: SCN1A messenger RNA (SCN1A mRNA)
